Organism: Homo sapiens
Source: Harmonizome dataset CTD Gene-Chemical Interactions
Set type: chemical
Association: gene-chemical associations by manual literature curation
Measurement: association by literature curation

Genes (13):
AQP1, CRH, KCNA1, KCNMA1, KCNMB1, KCNN4, SLC22A1, SLC22A16, SLC22A2, SLC22A3, SLC22A4, SLC22A5, SLC47A1

Set: Tetraethylammonium
A quaternary ammonium ion that has formula C8H20N. (Chemical Entities of Biological Interest Ontology, CHEBI_44296)
Link: http://ctdbase.org/detail.go?type=chem&acc=D019789
